Organism: Homo sapiens
Source: miEAA, miRPathDB GO Biological process mature

microRNAs (7):
hsa-miR-505-5p hsa-miR-451a hsa-miR-145-5p hsa-miR-148a-3p hsa-miR-144-5p hsa-miR-5681a hsa-miR-877-3p

microRNA set: negative regulation of protein dephosphorylation
